Cell type: Memory CD4+ T cell, Peripheral blood
Species: Homo sapiens
Database: CellMarker 2.0
Cell Ontology: CL:0000897
Papers: dropClust: efficient clustering of ultra-large scRNA-seq data. Nucleic acids research 2018 (PMID 29361178) | Single-cell landscape of immunological responses in patients with COVID-19. Nature immunology 2020 (PMID 32788748) | Single Cell Transcriptomics Implicate Novel Monocyte and T Cell Immune Dysregulation in Sarcoidosis. Frontiers in immunology 2020 (PMID 33363531) | Multimodally profiling memory T cells from a tuberculosis cohort identifies cell state associations with demographics, environment and disease. Nature immunology 2021 (PMID 34031617) | Integrating single-cell sequencing data with GWAS summary statistics reveals CD16+monocytes and memory CD8+T cells involved in severe COVID-19. Genome medicine 2022 (PMID 35172892)
Tissue: Peripheral blood
Condition: normal

Marker genes (15):
- AQP3 (aquaporin 3 (Gill blood group)): experiment (PMID 35172892)
- CCR6 (C-C motif chemokine receptor 6): experiment (PMID 34031617)
- CCR7 (C-C motif chemokine receptor 7): single-cell sequencing (PMID 29361178)
- CD27 (CD27 molecule): single-cell sequencing (PMID 29361178)
- CD3D (CD3 delta subunit of T-cell receptor complex): experiment (PMID 33363531, 35172892)
- CD3E (CD3 epsilon subunit of T-cell receptor complex): experiment (PMID 35172892)
- CD4 (CD4 molecule): experiment (PMID 35172892)
- CD45RO: experiment (PMID 34031617)
- CD69 (CD69 molecule): experiment (PMID 35172892)
- DPP4 (dipeptidyl peptidase 4): reported as CD26; experiment (PMID 34031617)
- GPR183 (G protein-coupled receptor 183): experiment (PMID 32788748)
- GZMK (granzyme K): experiment (PMID 35172892)
- IL7R (interleukin 7 receptor): single-cell sequencing (PMID 29361178)
- KLRB1 (killer cell lectin like receptor B1): reported as CD161; experiment (PMID 34031617)
- S100A4 (S100 calcium binding protein A4): experiment (PMID 32788748, 33363531)
